GO term: low-density lipoprotein particle clearance
Species: Homo sapiens
Database: Gene Ontology annotations
Description: The process in which a low-density lipoprotein particle is removed from the blood via receptor-mediated endocytosis and its constituent parts degraded.
Identifier: GO:0034383
Synonyms: LDL clearance
Parent terms: is a plasma lipoprotein particle clearance
Aspect: biological process
Evidence codes: IBA biological aspect of ancestor; IDA direct assay; IEA electronic annotation; IMP mutant phenotype; ISS sequence or structural similarity; TAS traceable author statement

Genes annotated directly (9):
- ADIPOQ (adiponectin, C1Q and collagen domain containing): involved in, IDA PMID:11222466
- APOB (apolipoprotein B): involved in, IMP PMID:15797858; IMP PMID:2563166
- CD36 (CD36 molecule (CD36 blood group)): involved in, IMP PMID:10772654; IBA; IEA
- DGAT2 (diacylglycerol O-acyltransferase 2): involved in, ISS; IEA
- EHD1 (EH domain containing 1): involved in, ISS; IEA
- HMOX1 (heme oxygenase 1): involved in, TAS PMID:9884342
- LDLR (low density lipoprotein receptor): involved in, IMP PMID:17142622; IMP (part of cholesterol import; part of cholesterol homeostasis; part of cellular response to low-density lipoprotein particle stimulus) PMID:6299582; IEA
- LDLRAP1 (low density lipoprotein receptor adaptor protein 1): involved in, IMP PMID:12417523; IMP PMID:12464675; IMP PMID:15166224
- SCARB1 (scavenger receptor class B member 1): involved in, ISS; IEA

Genes annotated directly: involved in, TAS (5):
CES3, LIPA, NCEH1, SOAT1, SOAT2
